HAND1 (heart and neural crest derivatives expressed 1)
Homo sapiens, ChEA3 tissue library, hematopoietic

Content: genes co-expressed with the factor in samples of this tissue

Co-expressed genes (300):
ACTC1, CST1, CST2, PODXL, BAMBI, SLCO2A1, LIN28A, HAPLN1, PRTG, SP6, FLRT3, SOX17, EVX1, CLDN6, DIO3, SALL1, KRT8, RPRM, ITLN2, COL11A1, FBN2, FTH1P2, NES, NKX1-2, MYL7,
SFRP2, BMP4, SYTL5, APLNR, SHISA6, CFC1B, KRT18, LRRN1, KRT16P2, SP5, OR7E101P, MATN3, CST4, SPRY4, KRT16P1, CCKBR, TENM3, GJA1, RSPO2, CDX2, COL26A1, COL4A6, FTH1P15, FREM2, ISM1,
SLC39A2, PITX2, LYPD6, IRS4, KRT16P3, OR5H5P, GATA4, ZIC3, PRR9, LHX1, ALPK3, NTS, TEAD2, ARHGAP40, ANO4, TRABD2B, VANGL2, ANKRD1, PEG10, RSPO3, RP11-359E7.3, FLT1, LIN28B, FGF19, TBXT,
GATA6, FBLN2, CACNA2D2, TUBB2B, DAB2IP, GLI3, SHISA3, DOK4, MSX2, CGNL1, MAGEB17, GPR37, SIPA1L2, EFS, LAMA1, GPRC5B, CFC1, MCHR1, RHOBTB3, FSCN1, CDH2, NLGN4X, VSTM2B, GSTA2, MAP1B,
PCDHA12, RP11-40A7.2, COL18A1, IGF2BP1, KLHL4, EMX1, MYO3A, SMAD6, FBN3, CNTNAP2, TEAD1, CALCR, NXPH2, MMP15, COL4A1, SLC7A8, WLS, SOX9, AFDN, KDR, HEY2, HAS2, PCDHA11, KRT8P36, GJA5,
ADAMTS12, ITGAV, ADAMTS19, RCOR2, FRAS1, PMP22, BMP2, SERPINH1, CRIPTO, SC5D, CDH11, P3H2, TBX3, ST6GALNAC3, PWWP3B, RAB15, COL5A2, KB-1269D1.8, OLFM2, CAMSAP3, CRABP2, NUAK1, FIBIN, SEPTIN10, FERMT2,
BMPER, MEX3A, KITLG, FIGNL2, DAG1, LGR5, ADGRL2, RBM24, HCN4, COL4A2, ITGB1, COL5A1, DGKK, FBXL7, PCDHGC4, FZD7, CACNG7, CTD-2537I9.19, ADORA1, TMEM88, ZNF423, MACROH2A2, SCD, AMOTL2, RP11-746P2.3,
MSANTD3-TMEFF1, OR7E103P, L1CAM, DISP3, OR7E105P, ATP12A, OR7E93P, DSP, NRK, SMARCA1, EPHA2, GRID2, BMP10, LEFTY2, FRZB, PFN2, DLG5, PRIMA1, MDK, ADAMTS9, HSPB8, PCDH7, IGFBPL1, ART5, NRP2,
SMTNL2, CRB2, DBN1, ANTXR1, IGSF3, CYP26A1, APP, NRCAM, FLNC, PTMS, NAP1L1P1, PCDH10, TNC, PTPN21, TBX20, MARK1, MYO1B, RGS5, OR52A1, PLCG1, CD276, EPS8L2, PRSS35, TNNC1, ALG1L7P,
PCDHGB7, FBLN1, RP5-901A4.4, TRPA1, E2F6P1, FAM184A, ARHGEF16, GPC4, NEFL, PXDN, CAP2, LGR4, ZIC2, SLC2A3, SEMA6A, LRIG3, RASSF10, ACE2, FGF10, PCDHA2, GRP, CACNG4, GPC6, PCGF2, CCND1,
AC009014.3, PCDH1, PTPRG, TGFB2, IL17RD, RP11-415I12.2, SP8, CLDN34, RBFOX2, KIF5C, CDC42BPB, SH3PXD2B, EFNB2, TUBB2A, TFAP2A, ISL1, MYH10, PCDHB15, NLGN2, RBPMS2, ADRA2C, UNC5B, NCKAP1, NINL, NAV2,
MYOCD, GSC, RP5-1155K23.4, LRRN4, FOXA2, ARMCX2, UCHL1, EFNA2, PERP, LDB2, CH17-140K24.5, MARCKSL1, SEPTIN11, PTPRU, LEFTY1, EOMES, CRMP1, ANK2, TRIM71, CNN3, GPRIN2, KRT8P37, KIF1A, CDH24, SLC7A3
